Organism: Sus scrofa
Source: Gene Ontology annotations
Aspect: biological process
Evidence codes: IEA electronic annotation

Genes annotated directly (2):
- PHF7 (PHD finger protein 7): involved in, IEA
- GREM1 (gremlin 1, DAN family BMP antagonist): involved in, IEA

GO term: negative regulation of osteoclast proliferation
Any process that decreases the rate, frequency, or extent of the multiplication or reproduction of osteoclasts, resulting in the expansion of an osteoclast cell population.
Identifier: GO:0090291
Parent terms: is a negative regulation of leukocyte proliferation; is a regulation of osteoclast proliferation
Regulates: negatively regulates osteoclast proliferation
